Organism: Homo sapiens
Source: miEAA, miRTarBase mature

microRNAs (9):
hsa-miR-548c-3p, hsa-miR-34c-3p, hsa-miR-421, hsa-miR-148a-5p, hsa-miR-4474-5p, hsa-miR-500a-5p, hsa-miR-4709-5p, hsa-miR-4668-3p, hsa-miR-3613-3p

microRNA set: GALK2
